Organism: Homo sapiens
Source: Enrichr library GO Molecular Function 2026
Set type: genes annotated to a Gene Ontology molecular function
Resource: http://www.geneontology.org/

Genes (54):
- JMJD7 (jumonji domain containing 7)
- PM20D2 (peptidase M20 domain containing 2)
- METAP1D (methionyl aminopeptidase type 1D, mitochondrial)
- DPP9 (dipeptidyl peptidase 9)
- CPE (carboxypeptidase E)
- METAP2 (methionyl aminopeptidase 2)
- DNPEP (aspartyl aminopeptidase)
- CTSZ (cathepsin Z)
- FOLH1 (folate hydrolase 1)
- ERAP2 (endoplasmic reticulum aminopeptidase 2)
- LTA4H (leukotriene A4 hydrolase)
- CPA2 (carboxypeptidase A2)
- LAP3 (leucine aminopeptidase 3)
- ENPEP (glutamyl aminopeptidase)
- XPNPEP1 (X-prolyl aminopeptidase 1)
- CTSH (cathepsin H)
- CNDP2 (carnosine dipeptidase 2)
- KDM8 (lysine demethylase 8 (putative))
- DPP6 (dipeptidyl peptidase like 6)
- ACE2 (angiotensin converting enzyme 2)
- CPZ (carboxypeptidase Z)
- METAP1 (methionyl aminopeptidase 1)
- TPP2 (tripeptidyl peptidase 2)
- ANPEP (alanyl aminopeptidase, membrane)
- RNPEP (arginyl aminopeptidase)
- DPP8 (dipeptidyl peptidase 8)
- NPEPPS (aminopeptidase puromycin sensitive)
- NAALADL1 (N-acetylated alpha-linked acidic dipeptidase like 1)
- DPP3 (dipeptidyl peptidase 3)
- CNDP1 (carnosine dipeptidase 1)
- ERAP1 (endoplasmic reticulum aminopeptidase 1)
- DPP10 (dipeptidyl peptidase like 10)
- TRHDE (thyrotropin releasing hormone degrading enzyme)
- CPM (carboxypeptidase M)
- CPB1 (carboxypeptidase B1)
- XPNPEP3 (X-prolyl aminopeptidase 3)
- ACE (angiotensin I converting enzyme)
- CTSA (cathepsin A)
- XPNPEP2 (X-prolyl aminopeptidase 2)
- PLBD1 (phospholipase B domain containing 1)
- LNPEP (leucyl and cystinyl aminopeptidase)
- DPEP3 (dipeptidase 3)
- BLMH (bleomycin hydrolase)
- NUDT16 (nudix hydrolase 16)
- RCE1 (Ras converting CAAX endopeptidase 1)
- FAP (fibroblast activation protein alpha)
- GGH (gamma-glutamyl hydrolase)
- ATG4D (autophagy related 4D cysteine peptidase)
- DPEP1 (dipeptidase 1)
- ZMPSTE24 (zinc metallopeptidase STE24)
- MME (membrane metalloendopeptidase)
- NAALAD2 (N-acetylated alpha-linked acidic dipeptidase 2)
- DPP4 (dipeptidyl peptidase 4)
- DPEP2 (dipeptidase 2)

Set: Exopeptidase Activity (GO:0008238)
